# Dimt1

Organism: Mus musculus
Source: miEAA, miRTarBase mature

microRNAs (7):
mmu-miR-410-3p, mmu-miR-369-3p, mmu-miR-466f-3p, mmu-miR-374c-5p, mmu-miR-374b-5p, mmu-miR-344d-3p, mmu-miR-344e-3p
